PMC7300082-41598 2020 66556 MOESM11 ESM.xlsx-Supplementary Table 10-ZBTB10 ZBTB10
Homo sapiens, Enrichr library Rummagene transcription factors

Study: PMC7300082
Set type: gene sets mined from supplementary tables of open-access papers
Resource: https://rummagene.com/

Genes (36):
MYH9, LIG3, ACSS1, SLC6A8, GSR, SGCE, CTH, SERPINB6, PPP4R3C, SLAMF1, ADCYAP1, ELP1, OR13C3, FBLN5, RARS1, OTUD6A, NEUROG1, EPHA8, FMO1, HPRT1, ODC1, BRS3, CCL19, RELN, LCP2,
TCF19, CISH, KLF3, AGPAT3, DCT, RAB3GAP1, PTPRJ, NPC1, JAK2, TK2, MFN2
